Organism: Homo sapiens
Source: CellMarker 2.0
Tissue: Blood
Condition: normal

Marker genes (3):
- CD3D (CD3 delta subunit of T-cell receptor complex): review (PMID 34785648)
- CD8A (CD8 subunit alpha): review (PMID 34785648)
- CD8B (CD8 subunit beta): review (PMID 34785648)

Cell type: CD8 T cell, Blood
Papers: scPower accelerates and optimizes the design of multi-sample single cell transcriptomic studies. Nature communications 2021 (PMID 34785648)
